# GO0007041 lysosomal transport

Organism: Mus musculus
Source: miEAA, miRWalk GO mature

microRNAs (6):
mmu-miR-324-3p, mmu-miR-24-3p, mmu-miR-541-5p, mmu-miR-149-5p, mmu-miR-9-5p, mmu-miR-7b-5p
